Compounds and their targets, Probes & Drugs
Organism: Homo sapiens
Each line gives the genes, then the name.

ROS1 (biochemical pActivity 5.92); ALK (biochemical pActivity 6.25) -> ALK/ROS1 inhibitor 2e HCL
RPA1 (biochemical pActivity 4.12) -> WAY-271087
RPA1 (biochemical pActivity 5.94) -> PD120611
RPE65 (biochemical pActivity 4.0) -> N-tert-Butyl-α-phenylnitrone
RPE65 (biochemical pActivity 6.76) -> EMIXUSTAT HYDROCHLORIDE
RPE65 (biochemical pActivity 7.26); RLBP1 (biochemical pActivity 7.26) -> RPE65-IN-1
RPE65 (inhibitor; drug target) -> EMIXUSTAT
RPL3 (antagonist) -> OMACETAXINE MEPESUCCINATE
RPLC (inhibitor) -> RETAPAMULIN
RPLC (inhibitor, antagonist) -> SPIRAMYCIN
RPLD (inhibitor) -> Josamycin
RPLJ (inhibitor) -> ROXITHROMYCIN
RPLJ (inhibitor); RPLV (inhibitor) -> QUINUPRISTIN
RPLV (binding agent, inhibitor) -> LEFAMULIN
RPOB (biochemical pActivity 6.47) -> Myxopyronin B
RPP14 (modulator); RPP21 (modulator) -> ETAROTENE
RPS6KA1 (biochemical pActivity 4.46) -> NSC73306
RPS6KA1 (biochemical pActivity 6.13); ROCK1 (cellular pActivity 8.3) -> PD128949
RPS6KA1 (biochemical pActivity 7.6); PRKACA (biochemical pActivity 8.1) -> US9493490, L
RPS6KA1 (biochemical pActivity 9.0); AKT1 (biochemical pActivity 8.7; cellular pActivity 5.95); ROCK1 (cellular pActivity 7.7) -> AKT Kinase Inhibitor
RPS6KA2 (biochemical pActivity 5.37) -> PD230560
RPS6KA2 (biochemical pActivity 5.92); RPS6KA1 (biochemical pActivity 5.82); RPS6KA3 (biochemical pActivity 5.62) -> BRD 7389
RPS6KA2 (biochemical pActivity 6.33) -> PD226551
RPS6KA2 (biochemical pActivity 7.77) -> Indole-based analog 14
RPS6KA3 (biochemical pActivity 6.05); MET (inhibitor; biochemical pActivity 8.77; cellular pActivity 8.54) -> BAY-474
RPS6KA3 (biochemical pActivity 7.89); BTK (covalent; biochemical pActivity 8.34) -> PD169932
RPS6KA3 (biochemical pActivity 8.05; cellular pActivity 6.7); RPS6KA2 (biochemical pActivity 8.05) -> CHEMBL1933279
RPS6KA3 (biochemical pActivity 8.3; cellular pActivity 6.47); RPS6KA2 (biochemical pActivity 8.4); RPS6KA1 (biochemical pActivity 8.22) -> LJH685
RPS6KA3 (biochemical pActivity 8.3; cellular pActivity 6.68); RPS6KA1 (biochemical pActivity 8.26); RPS6KA2 (biochemical pActivity 8.14) -> LJI308
RPS6KA3 (biochemical pActivity 8.52); EGFR (covalent; biochemical pActivity 6.67); RPS6KA5 (cellular pActivity 8.75) -> RMM 46
RPS6KA3 (covalent; biochemical pActivity 6.6; cellular pActivity 6.6) -> PD169506
RPS6KA3 (covalent; biochemical pActivity 6.78) -> PD169510
RPS6KA3 (covalent; biochemical pActivity 7.89) -> PD169508
RPS6KA3 (covalent; biochemical pActivity 7.92); EGFR (covalent; biochemical pActivity 7.08; cellular pActivity 6.46) -> PD138799
RPS6KA3 (covalent; biochemical pActivity 8.4; cellular pActivity 8.4) -> PD169507
RPS6KA3 (inhibitor; covalent) -> RMM46
RPS6KA3 (inhibitor; covalent) -> PD194520
RPS6KA3 (inhibitor; covalent) -> PD194658
RPS6KA3 (inhibitor; covalent) -> PD194663
RPS6KA3 (inhibitor; covalent) -> PD195159
